Organism: Rattus norvegicus
Source: Alliance of Genome Resources disease annotations
Evidence codes: IEA electronic annotation

Associated genes (1):
- Ercc6 (ERCC excision repair 6, chromatin remodeling factor): implicated via orthology, IEA based on ERCC6 (Hsa)

Disease: De Sanctis-Cacchione syndrome
A xeroderma pigmentosum characterized by xeroderma pigmentosum, short stature, intellectual disabilities, and progressive neurologic degeneration.
Identifier: DOID:0112158
Synonyms: Desanctis-Cacchione Syndrome; xeroderma pigmentosum, mental deficiency, dwarfism, and gonadal hypoplasia; xeroderma pigmentosum with neurologic manifestation; xerodermic idiocy of de Sanctis and Cacchione
Parent terms: is a xeroderma pigmentosum; is a intellectual disability; is a hypogonadism; is a Dwarfism
